Organism: Homo sapiens
Source: miEAA, GO Annotations indirect mature

microRNAs (192):
hsa-miR-3689e, hsa-miR-4430, hsa-miR-431-5p, hsa-miR-4653-5p, hsa-miR-6735-5p, hsa-miR-520c-3p, hsa-miR-4455, hsa-miR-3692-5p, hsa-miR-532-3p, hsa-miR-320a-3p, hsa-miR-548ao-5p, hsa-miR-7151-5p, hsa-miR-190a-3p, hsa-miR-190a-5p, hsa-miR-3928-5p, hsa-miR-193b-3p, hsa-miR-15b-5p, hsa-miR-34a-5p, hsa-miR-5692c, hsa-miR-3652, hsa-miR-218-5p, hsa-miR-27b-3p, hsa-miR-3161, hsa-miR-4632-5p, hsa-miR-302d-3p,
hsa-miR-519c-3p, hsa-miR-6848-5p, hsa-miR-610, hsa-miR-6887-5p, hsa-miR-6506-5p, hsa-miR-6887-3p, hsa-miR-6722-3p, hsa-miR-5582-5p, hsa-miR-17-3p, hsa-miR-127-5p, hsa-miR-6836-5p, hsa-miR-613, hsa-miR-8485, hsa-miR-4478, hsa-miR-3184-5p, hsa-miR-519a-3p, hsa-miR-6883-5p, hsa-miR-3924, hsa-miR-450a-2-3p, hsa-miR-4271, hsa-miR-221-3p, hsa-miR-6829-3p, hsa-miR-603, hsa-miR-3688-3p, hsa-miR-329-3p,
hsa-miR-3184-3p, hsa-miR-205-5p, hsa-miR-1260b, hsa-miR-6772-5p, hsa-miR-520e-3p, hsa-miR-1909-3p, hsa-miR-3929, hsa-miR-609, hsa-miR-526b-3p, hsa-miR-6785-5p, hsa-miR-4728-5p, hsa-miR-374b-5p, hsa-miR-520d-3p, hsa-miR-106b-5p, hsa-miR-562, hsa-miR-3202, hsa-miR-130b-5p, hsa-miR-4717-3p, hsa-miR-16-5p, hsa-miR-99b-5p, hsa-miR-6795-3p, hsa-miR-5680, hsa-miR-6774-5p, hsa-miR-455-3p, hsa-miR-5692b,
hsa-miR-17-5p, hsa-miR-4639-5p, hsa-miR-4423-3p, hsa-miR-1295b-3p, hsa-miR-99a-5p, hsa-miR-203a-3p, hsa-miR-6857-5p, hsa-miR-6763-5p, hsa-miR-335-5p, hsa-miR-20a-5p, hsa-miR-520b-3p, hsa-miR-5009-3p, hsa-miR-586, hsa-miR-106a-5p, hsa-miR-3941, hsa-miR-3622a-5p, hsa-miR-6805-5p, hsa-miR-520a-3p, hsa-miR-548ax, hsa-miR-4489, hsa-miR-6796-3p, hsa-miR-582-5p, hsa-miR-2276-5p, hsa-miR-582-3p, hsa-miR-4691-5p,
hsa-miR-6879-5p, hsa-miR-3650, hsa-miR-1343-5p, hsa-miR-369-3p, hsa-miR-6751-3p, hsa-miR-4303, hsa-miR-6791-3p, hsa-miR-1264, hsa-miR-7153-3p, hsa-miR-1199-5p, hsa-miR-4725-3p, hsa-miR-6806-3p, hsa-miR-6826-3p, hsa-miR-5589-3p, hsa-miR-1277-5p, hsa-miR-6780b-5p, hsa-miR-3689a-5p, hsa-miR-92a-1-5p, hsa-miR-1-3p, hsa-miR-302e, hsa-miR-302c-3p, hsa-miR-7515, hsa-miR-373-3p, hsa-miR-5089-5p, hsa-miR-484,
hsa-miR-483-3p, hsa-miR-195-3p, hsa-miR-6783-5p, hsa-miR-125a-3p, hsa-miR-5011-5p, hsa-miR-5580-3p, hsa-miR-4301, hsa-miR-7158-3p, hsa-miR-4761-3p, hsa-miR-4731-5p, hsa-miR-362-3p, hsa-miR-761, hsa-miR-4722-5p, hsa-miR-423-5p, hsa-miR-6739-5p, hsa-miR-92a-3p, hsa-miR-20b-5p, hsa-miR-6776-5p, hsa-miR-639, hsa-miR-302a-3p, hsa-miR-873-3p, hsa-miR-3619-5p, hsa-miR-93-5p, hsa-miR-6792-3p, hsa-miR-410-3p,
hsa-miR-92b-3p, hsa-miR-5700, hsa-miR-3156-3p, hsa-miR-374a-5p, hsa-miR-32-5p, hsa-miR-489-3p, hsa-miR-3689b-5p, hsa-miR-512-3p, hsa-miR-149-3p, hsa-miR-296-3p, hsa-miR-3153, hsa-miR-6795-5p, hsa-miR-6810-5p, hsa-miR-5589-5p, hsa-miR-4789-5p, hsa-miR-619-5p, hsa-miR-6846-5p, hsa-miR-4789-3p, hsa-miR-124-3p, hsa-miR-519b-3p, hsa-miR-6825-5p, hsa-miR-372-3p, hsa-miR-6132, hsa-miR-328-5p, hsa-miR-9-5p,
hsa-miR-7843-5p, hsa-miR-3150a-3p, hsa-miR-6872-3p, hsa-miR-2110, hsa-miR-6733-5p, hsa-miR-519d-3p, hsa-miR-27a-3p, hsa-miR-206, hsa-miR-3186-5p, hsa-miR-3689f, hsa-miR-6823-5p, hsa-miR-3921, hsa-miR-939-5p, hsa-miR-4436b-3p, hsa-miR-302b-3p, hsa-miR-181a-3p, hsa-miR-4499

microRNA set: mitochondrion localization (GO:0051646)
